Gene list: increased cellular sensitivity to ultraviolet irradiation
Species: Mus musculus (genes given as human orthologs)
Database: Harmonizome dataset MPO Gene-Phenotype Associations
Description: greater incidence of cell death following exposure to ultraviolet irradiation (Mammalian Phenotype Ontology, MP_0008410)
Link: http://www.informatics.jax.org/searches/Phat.cgi?id=MP:0008410
Set type: phenotype
Association: gene-phenotype associations from phenotyping studies of knockout mice
Measurement: association by various assays depending on phenotype

Genes (24):
CASP3, XPA, XPC, CUL4A, HMGN1, CHD2, POLK, JUND, USP4, VASN, SIRT1, RNF168, ING1, ERCC2, RO60, USP47, CDKN1A, ERCC6, ATR, PRKDC, ERCC8, RASA1, ERCC3, TP53
